coenzyme A catabolic process
Canis lupus familiaris, Gene Ontology annotations

The chemical reactions and pathways resulting in the breakdown of coenzyme A, 3'-phosphoadenosine-(5')diphospho(4')pantatheine, an acyl carrier in many acylation and acyl-transfer reactions in which the intermediate is a thiol ester.

Identifier: GO:0015938
Synonyms: CoA catabolism; coenzyme A breakdown; coenzyme A catabolism; coenzyme A degradation
Parent terms: is a coenzyme A metabolic process; is a sulfur compound catabolic process; is a purine-containing compound catabolic process; is a nucleoside phosphate catabolic process
Aspect: biological process
Evidence codes: IBA biological aspect of ancestor; IEA electronic annotation

Genes annotated directly (3):
- NUDT8 (nudix hydrolase 8): involved in, IEA
- NUDT19 (nudix hydrolase 19): involved in, IEA
- NUDT7 (nudix hydrolase 7): involved in, IBA; IEA
